Curated Gene Ontology annotations of one organism
Evidence codes: IDA direct assay

host cell periphery (cellular component, GO:0044538)
- NSm: part of, IDA PMID:25781476
- NSs (Non-structural protein): part of, IDA PMID:25781476

Organism: Iris yellow spot virus
